# PD139626

Organism: Homo sapiens
Source: Probes & Drugs

Targets (4):
- F13A1 (coagulation factor XIII A chain): covalent; biochemical pActivity 6.28
- TGM1 (transglutaminase 1): biochemical pActivity 5.75
- TGM2 (transglutaminase 2): covalent; biochemical pActivity 6.42
- TGM3 (transglutaminase 3): covalent
